Organism: Homo sapiens
Source: ChEA3 tissue library, breast
Content: genes co-expressed with the factor in samples of this tissue

Co-expressed genes (300):
ATAD3A, DOHH, FBXW5, DVL1, ZNF524, HSPBP1, PPP1R14B, NELFB, NR1H2, IRF2BP1, SSNA1, SCAF1, TSSC4, ZNF865, WDR18, CTU2, UBE2M, POLD1, STK11, SLC52A2, NR2F6, PRPF31, SIRT6, MEX3D, PWWP2B,
FIZ1, CPTP, FPGS, SSBP4, TMEM250, ZNF628, CSNK1G2, GIPC1, HES4, TAF6L, CENPB, RPUSD1, STRN4, COPE, MAP2K2, LONP1, ZNF205, SAMD1, TSR3, ARL6IP4, ECSIT, FKBP8, PIAS4, U2AF2, OGFR,
ZFPL1, SF3A2, MZT2B, EPN1, RPS6KA4, ZBTB45, SLC33A2, YDJC, FAM174C, ARHGDIA, ISOC2, MBD3, SLX9, FBXL19, FAM89B, COMTD1, DDX49, AURKAIP1, NAT14, JOSD2, NACC1, SNAPC2, TMEM121, PGAP6, ZNF282,
TBL3, FASTK, ZMYND19, C1orf122, AKT1S1, CTXN1, SPINDOC, ANTKMT, CCDC85B, ARMC6, CTBP1, PRR7, C8orf82, DCAF15, ENDOG, ZNF316, NOC4L, MRPS26, ZNHIT2, NOC2L, ZNF777, ZNF598, SLC25A1, ZNF653, LRFN4,
SH3GL1, PGLS, THOP1, ADRM1, TMEM160, FZR1, GPS1, PFKL, CYC1, KLC2, SLC25A10, RBM42, TOMM40, POLRMT, ZNF784, LEMD2, IFRD2, PTGES2, DAPK3, ZNF768, FARSA, ZNF668, RABL6, MAD1L1, SGTA,
MRPL41, CCDC124, ADISSP, SDHAF1, TBC1D10B, TRMT61A, TMUB1, MPG, RPL18, VARS1, GSK3A, NT5C, SLC4A2, PPP2R1A, PAK4, ERF, NOSIP, TCF3, MAP3K11, SDF4, MIF, BRMS1, ZNF837, TSC22D4, RUVBL2,
DRAP1, MRPL4, PIM3, MAP1S, UBALD1, METTL26, GFER, HSF1, ZNF672, RAVER1, NDUFB7, BTBD2, XRCC3, MACROD1, MIIP, SEPTIN9, STUB1, TPRA1, ZNF579, ATG4D, DUS1L, SCAND1, ABHD16B, B4GALT2, STX10,
TIGD5, MRPS34, ZNF444, WDR24, DDX54, CAPN15, ABHD17A, PUSL1, RPL18A, DAZAP1, TRAF2, BOP1, AGAP3, PHPT1, SHARPIN, PEX10, HMG20B, PPP1R37, MRPL12, SHKBP1, SPATA2L, RNH1, CHPF, HRAS, MLST8,
TP53I13, PIK3R2, NCLN, MVB12A, SLC25A22, MCRIP1, PPP6R1, SLC2A4RG, OXLD1, FAAP100, LRP3, H1-10, SARS2, ZNRF2P1, AAMP, PPP1R12C, MCRIP2, PPAN, PRKCSH, SBNO2, FBRSL1, GPAA1, TAF6, MED25, LRRC45,
KEAP1, YIF1A, BORCS8-MEF2B, PAM16, PTOV1, GNB2, POLD2, SLC75A1, TRABD, PCYT2, DYNC2I2, SPATC1L, ALYREF, B3GAT3, MYPOP, STK25, ZNF593, PRXL2B, VPS51, INAFM1, ATP5F1D, PPP1R26, CTB-50L17.10, GTF2F1, SAC3D1,
SCRIB, ACTR1B, ZC3H3, SNAPC4, AP2A1, TMED1, C1orf159, KCTD17, LYPLA2, DGCR6L, TRIR, PAXX, REPIN1, GNA11, CDC34, GFUS, CEP170B, MGAT4B, UBXN6, TMEM238, DGKZ, PIN1, PNKP, ATP13A2, NSMF,
KIAA2013, HGS, SNRPA, CEP131, THAP4, PACSIN3, DPP7, TMEM147, RAB40C, CHERP, ADPRS, TMEM259, NUBP2, CTU1, BCAR1, RRP9, TMEM129, PUF60, MRPL28, CAPN10, FBXL15, MZT2A, PKP3, ENTPD6, BCL2L12

Transcription factor: ZNF787 (zinc finger protein 787)
